Set: PMC193633-gb-2003-4-7-r46-s3.xls-Terms With Genes Up C A549-Gene
Species: Homo sapiens
Database: Enrichr library Rummagene signatures
Study: PMC193633
Set type: gene sets mined from supplementary tables of open-access papers
Resource: https://rummagene.com/

Labelled up (156):
ACAT2, ADA, ADSL, AHCY, AKR1B1, ALAS1, ARHGAP35, ASNS, ATP5MC1, ATP5PB, ATP6V0B, ATP6V1C1, BIRC5, BLM, CAT, CCNB1, CCND3, CCNG1, CCT3, CCT5, CCT7, CCT8, CD70, CDC123, CDC20,
CDC6, CDKN3, CIITA, CKS1B, CKS2, COMT, CSE1L, CTPS1, CTSL, CTSV, DDX10, DPYSL2, DTYMK, EEF1A2, EIF2S1, ESPL1, ETF1, EXOSC9, FABP5, FABP5P3, FDFT1, FDPS, FDXR, FEN1, FGFR1,
FH, FOXM1, G6PD, GCSH, GLO1, GM2A, GMPS, GNAI1, GNG11, GOT1, GSS, GTF2H2, GTF2H2C, GTF2H2C_2, HARS1, HEXB, HIF1A, HLCS, HMGCR, HMOX1, HOXD4, HRAS, HSD17B10, HSD17B4, HSPA8,
HSPE1, HSPH1, IARS1, IFI30, IPO5, KIF2C, KPNA2, LIPA, LSS, MCM2, MCM3, MCM7, MKI67, MRPL12, MRPL19, MSMO1, MTHFD1, NAAA, NASP, NME1, NPC1, NRAS, NT5C2, NTHL1, NUDT1,
NUP98, PAICS, PCBD1, PCCB, PCNA, PDXK, PGD, PHB1, PIK3R4, POLD2, POLR2G, POR, PPID, PPT1, PRIM2, PRKDC, PRPS2, PTS, RAB32, RANBP1, RARB, RFC3, RFX5, RHOQ, RPA3,
RRM1, SC5D, SCD, SDHB, SFPQ, SHMT1, SIX1, SLBP, SMARCB1, SMS, SPR, SQLE, SRSF3, SSRP1, SUCLG1, TBCE, TCP1, TEAD1, TFRC, TK1, TKT, TNFSF9, TOP2A, TPMT, TPP2,
TRIP13, TUBG1, TYMS, TYRO3, UBE2C, YARS1
